Organism: Homo sapiens
Source: PathWhiz, Enrichment Map gene sets

Genes (23):
- ACER1 (alkaline ceramidase 1)
- ACER3 (alkaline ceramidase 3)
- ARSA (arylsulfatase A)
- B4GALT6 (beta-1,4-galactosyltransferase 6)
- CERK (ceramide kinase)
- DEGS2 (delta 4-desaturase, sphingolipid 2)
- ENPP7 (ectonucleotide pyrophosphatase/phosphodiesterase 7)
- GAL3ST1 (galactose-3-O-sulfotransferase 1)
- GALC (galactosylceramidase)
- GBA1 (glucosylceramidase beta 1)
- GLA (galactosidase alpha)
- GLB1 (galactosidase beta 1)
- KDSR (3-ketodihydrosphingosine reductase)
- NEU3 (neuraminidase 3)
- PLPP1 (phospholipid phosphatase 1)
- SGMS1 (sphingomyelin synthase 1)
- SGPL1 (sphingosine-1-phosphate lyase 1)
- SGPP2 (sphingosine-1-phosphate phosphatase 2)
- SPHK2 (sphingosine kinase 2)
- SPTLC1 (serine palmitoyltransferase long chain base subunit 1)
- SPTLC2 (serine palmitoyltransferase long chain base subunit 2)
- UGCG (UDP-glucose ceramide glucosyltransferase)
- UGT8 (UDP glycosyltransferase 8)

Pathway: Globoid Cell Leukodystrophy
Identifier: PW000202
